DICUMAROL
Homo sapiens, DGIdb

Targets (7):
- VKORC1 (vitamin K epoxide reductase complex subunit 1): inhibitor; ChEMBL, GuideToPharmacology, TEND, TTD, TdgClinicalTrial
- NFE2L2 (NFE2 like bZIP transcription factor 2): DTC, NCI
- ALDH1A1 (aldehyde dehydrogenase 1 family member A1): DTC
- GSTM1 (glutathione S-transferase mu 1): NCI
- CYP2C9 (cytochrome P450 family 2 subfamily C member 9): DTC
- NQO1 (NAD(P)H quinone dehydrogenase 1): NCI, PharmGKB
- CDKN1A (cyclin dependent kinase inhibitor 1A): NCI
